# Ectodermal cell, Ectoderm

Organism: Mus musculus
Source: CellMarker 2.0
Tissue: Ectoderm
Condition: normal

Marker genes (2):
- Pou3f1 (POU domain, class 3, transcription factor 1): experiment (PMID 31341279)
- Sox2 (SRY (sex determining region Y)-box 2): experiment (PMID 31341279)

Cell Ontology: CL:0000221
Papers: Single-cell analysis of cardiogenesis reveals basis for organ-level developmental defects. Nature 2019 (PMID 31341279)
